Organism: Homo sapiens
Source: Enrichr library Jensen DISEASES
Set type: genes associated with a disease
Resource: http://diseases.jensenlab.org/

Genes (11):
ARIH1, CA1, CPAP, EPG5, HSPB7, IK, KCNK3, NPPB, P2RY11, SLC4A1, STMN3

Set: Central sleep apnea
